# small scapula

Organism: Mus musculus
Source: Mouse Genome Informatics, Mammalian Phenotype annotations of single-gene genotypes

reduced size of either or both of the large, flat bones of the back part of the shoulder

Genes whose perturbation gives this phenotype (10):
- Tbx15 (T-box 15): Tbx15<de>/Tbx15<de> PMID:13654621; Tbx15<tm1Akis>/Tbx15<tm1Akis> PMID:15652702; Tbx15<de-H>/Tbx15<de-H> PMID:15728667
- Tnni2 (troponin I, skeletal, fast 2): Tnni2<tm1Sgao>/Tnni2<tm1Sgao> PMID:25340332
- Cacna1s (calcium channel, voltage-dependent, L type, alpha 1S subunit): Cacna1s<mdg>/Cacna1s<mdg> PMID:14300095
- Fgfr2 (fibroblast growth factor receptor 2): Fgfr2<tm1.1Dsn>/Fgfr2<tm1.1Dsn> PMID:10631169
- Sox9 (SRY (sex determining region Y)-box 9): Sox9<tm1Crm>/Sox9<+> PMID:11371614
- Lmx1b (LIM homeobox transcription factor 1 beta): Lmx1b<tm1Rjo>/Lmx1b<tm1Rjo> PMID:9590288
- Tent5a (terminal nucleotidyltransferase 5A): Tent5a<m1Mhda>/Tent5a<m1Mhda> PMID:26803617
- Postn (periostin, osteoblast specific factor): Postn<tm1Sjc>/Postn<tm1Sjc> PMID:16314533
- Bmper (BMP-binding endothelial regulator): Bmper<tm1Ysas>/Bmper<tm1Ysas> PMID:17035289; Bmper<tm2Ysas>/Bmper<tm2Ysas> PMID:17035289
- Chst11 (carbohydrate sulfotransferase 11): Chst11<Gt(PT-1)1Wran>/Chst11<Gt(PT-1)1Wran> PMID:16079159

Further genes annotated to more specific terms (7):
Bpnt2, Hapln1, Ihh, Nabp2, Npr2, Pds5b, Zeb1

Identifier: MP:0004343
Parent terms: is a abnormal scapula morphology
Child terms with annotated genes: short scapula (7); scapular bone hypoplasia (1)
